# cobalt ion binding

Organism: Mus musculus
Source: Gene Ontology annotations
Aspect: molecular function
Evidence codes: IEA electronic annotation; ISO sequence orthology; ISS sequence or structural similarity

Binding to a cobalt ion (Co2+).

Genes annotated directly (3):
- Ankle1 (ankyrin repeat and LEM domain containing 1): enables, ISS; IEA; ISO
- Myt1l (myelin transcription factor 1-like): enables, ISO; IEA
- Nudt16 (nudix hydrolase 16): enables, ISS; ISO

Genes annotated directly: enables, ISO (6):
- Cpe (carboxypeptidase E)
- Pml (promyelocytic leukemia)
- Rnpep (arginyl aminopeptidase (aminopeptidase B))
- P2rx2 (purinergic receptor P2X, ligand-gated ion channel, 2)
- Slc11a2 (solute carrier family 11 (proton-coupled divalent metal ion transporters), member 2)
- Epas1 (endothelial PAS domain protein 1)

Identifier: GO:0050897
Synonyms: Co ion binding; cobalt binding
Parent terms: is a transition metal ion binding
